Disease: Cornelia de Lange syndrome 4
Species: Homo sapiens
Database: Alliance of Genome Resources disease annotations
Description: A Cornelia de Lange syndrome that has material basis in heterozygous mutation in the RAD21 gene, which encodes a component of the cohesin complex, on chromosome 8q24.
Identifier: DOID:0080508
Synonyms: CDLS4; Cornelia de Lange syndrome 4 with or without midline brain defects
Parent terms: is a autosomal dominant disease; is a Cornelia de Lange syndrome
Evidence codes: IAGP association of genotype and phenotype; IEA electronic annotation

Associated genes (3):
- RAD21L1 (RAD21 cohesin complex component like 1): implicated via orthology, IEA based on vtd (Dme)
- REC8 (REC8 meiotic cohesin complex component): implicated via orthology, IEA based on vtd (Dme)
- RAD21 (RAD21 cohesin complex component): implicated via orthology, IEA based on vtd (Dme) | implicated, IAGP
